# liver benign neoplasm

Organism: Drosophila melanogaster
Source: Alliance of Genome Resources disease annotations
Evidence codes: IEA electronic annotation

Tumors or cancer of the LIVER.

Associated genes (29):
- Ald1 (Aldolase 1): marker via orthology, IEA based on Aldob (Rno)
- Ald2 (Aldolase 2): marker via orthology, IEA based on Aldob (Rno)
- CG10026 (uncharacterized protein): marker via orthology, IEA based on Ttpa (Rno)
- CG10237 (uncharacterized protein): marker via orthology, IEA based on Ttpa (Rno)
- CG5958 (uncharacterized protein): marker via orthology, IEA based on Ttpa (Rno)
- CG7560 (uncharacterized protein): marker via orthology, IEA based on Mthfr (Rno)
- His2A:CG31618 (histone H2A): marker via orthology, IEA based on H2ax (Rno)
- His2A:CG33808 (histone H2A): marker via orthology, IEA based on H2ax (Rno)
- His2A:CG33814 (histone H2A): marker via orthology, IEA based on H2ax (Rno)
- His2A:CG33817 (histone H2A): marker via orthology, IEA based on H2ax (Rno)
- His2A:CG33820 (histone H2A): marker via orthology, IEA based on H2ax (Rno)
- His2A:CG33823 (histone H2A): marker via orthology, IEA based on H2ax (Rno)
- His2A:CG33826 (histone H2A): marker via orthology, IEA based on H2ax (Rno)
- His2A:CG33829 (histone H2A): marker via orthology, IEA based on H2ax (Rno)
- His2A:CG33832 (histone H2A): marker via orthology, IEA based on H2ax (Rno)
- His2A:CG33835 (histone H2A): marker via orthology, IEA based on H2ax (Rno)
- His2A:CG33838 (histone H2A): marker via orthology, IEA based on H2ax (Rno)
- His2A:CG33841 (histone H2A): marker via orthology, IEA based on H2ax (Rno)
- His2A:CG33844 (histone H2A): marker via orthology, IEA based on H2ax (Rno)
- His2A:CG33847 (histone H2A): marker via orthology, IEA based on H2ax (Rno)
- His2A:CG33850 (histone H2A): marker via orthology, IEA based on H2ax (Rno)
- His2A:CG33853 (histone H2A): marker via orthology, IEA based on H2ax (Rno)
- His2A:CG33856 (histone H2A): marker via orthology, IEA based on H2ax (Rno)
- His2A:CG33859 (histone H2A): marker via orthology, IEA based on H2ax (Rno)
- His2A:CG33862 (histone H2A): marker via orthology, IEA based on H2ax (Rno)
- His2A:CG33865 (histone H2A): marker via orthology, IEA based on H2ax (Rno)
- Hmt4-20 (Histone methyltransferase 4-20): marker via orthology, IEA based on Kmt5c (Rno)
- Hsp110 (Heat shock protein 110): marker via orthology, IEA based on Hspa4 (Rno)
- lic (licorne): marker via orthology, IEA based on MAP2K3 (Hsa)

Further genes annotated to more specific terms (9):
Ras85D, Cyp305a1, Cyp304a1, csw, Art4, phtm, gig, Cyp303a1, Mcr

Identifier: DOID:916
Synonyms: epithelial hepatic and intrahepatic bile duct neoplasm
Parent terms: is a endocrine organ benign neoplasm; is a hepatobiliary benign neoplasm; is a Liver Neoplasms
Child terms with annotated genes: hepatocellular adenoma (8); hepatic angiomyolipoma (1)
